Organism: Homo sapiens
Source: miEAA, GO Annotations mature

microRNAs (1):
- hsa-miR-30e-5p

microRNA set: negative regulation of cardiac muscle contraction (GO:0055118)
